Organism: Homo sapiens
Source: Harmonizome
Sets of proteins participating in pathways from Reactome, updated for 2024

## Vitamin E
A chromanol that is chroman-6-ol which is substituted at position 2 by a methyl group and (also at position 2) either a saturated or a triply-unsaturated hydrocarbon chain consisting of three isoprenoid units. (Chemical Entities of Biological Interest Ontology, CHEBI_33234)
Genes: TTPA

## Sunitinib-resistant PDGFR mutants
Genes: PDGFRA

## MPS IV - Morquio syndrome B
Genes: GLB1

## Loss of Function of TP53 in Cancer
Genes: TP53

## FasL/ CD95L signaling
Genes: CASP10, CASP8, FADD, FAS, FASLG

## Essential pentosuria
Genes: DCXR

## Histamine receptors
Genes: HRH1, HRH2, HRH3, HRH4

## Scavenging by Class F Receptors
Genes: APOB, CALR, HSP90AA1, HSPH1, HYOU1, SCARF1

## Activation of TRKA receptors
Genes: ADCYAP1, ADCYAP1R1, ADORA2A, NGF, NTRK1, NTRK2

## t(4;14) translocations of FGFR3
Genes: FGFR3

## Mitochondrial ABC transporters
Genes: ABCB10, ABCB6, ABCB7, ABCB8

## Extrinsic Pathway of Fibrin Clot Formation
Genes: F10, F7, F9, TF, TFPI

## alectinib-resistant ALK mutants
Genes: ALK

## Oleoyl-phe metabolism
Genes: PM20D1

## tamatinib-resistant FLT3 mutants
Genes: FLT3

## Resistance of ERBB2 KD mutants to sapitinib
Genes: CDC37, ERBB2, ERBIN, HSP90AA1

## midostaurin-resistant FLT3 mutants
Genes: FLT3

## MyD88 deficiency (TLR5)
Genes: MYD88, TLR5

## Reelin signalling pathway
Genes: DAB1, FYN, RELN, SH3KBP1, VLDLR

## tandutinib-resistant FLT3 mutants
Genes: FLT3

## Beta oxidation of palmitoyl-CoA to myristoyl-CoA
Genes: ACADVL, HADHA, HADHB

## Drug resistance of FLT3 mutants
Genes: FLT3

## G2 Phase
The cell cycle 'gap' phase which is the interval between the completion of DNA synthesis and the beginning of DNA segregation (usually by mitosis or meiosis). (Gene Ontology, GO_0051319)
Genes: CCNA1, CCNA2, CDK2, E2F1, E2F3

## FBXW7 Mutants and NOTCH1 in Cancer
Genes: CUL1, FBXW7, NOTCH1, RBX1, SKP1

## Uncoating of the Influenza Virion
Genes: BLOC1S6, GNL3, PBRM1, XK, ZNF384

## Mitochondrial short-chain enoyl-CoA hydratase deficiency 1
Genes: ECHS1

## MPS IIIC - Sanfilippo syndrome C
Genes: HGSNAT

## RUNX3 regulates RUNX1-mediated transcription
Genes: CBFB, RUNX1, RUNX3

## 3-hydroxyisobutyryl-CoA hydrolase deficiency
Genes: HIBCH

## MET activates PTPN11
Genes: GAB1, GRB2, HGF, MET, PTPN11


Collection: Reactome Pathways 2024
